# cellular response to zinc ion

Organism: Macaca mulatta
Source: Gene Ontology annotations
Aspect: biological process
Evidence codes: IBA biological aspect of ancestor; IEA electronic annotation; ISS sequence or structural similarity

Any process that results in a change in state or activity of a cell (in terms of movement, secretion, enzyme production, gene expression, etc.) as a result of a zinc ion stimulus.

Genes annotated directly (3):
- MT1E (metallothionein 1E): involved in, IBA; ISS
- MT1G: involved in, ISS
- MT1X (metallothionein 1X): involved in, IBA; IEA

Genes annotated directly: involved in, IEA (5):
GLRA1, GLRA2, HVCN1, MTF1, ZNF658

Genes annotated directly: involved in, IBA (11):
A0A5F8A269, MT1F, LOC708874, A0A5F8A118, MT2A, MT4, LOC709273, LOC709712, LOC709451, LOC709619, MT3

Identifier: GO:0071294
Synonyms: cellular response to zinc
Parent terms: is a response to zinc ion; is a cellular response to metal ion
